GOBP_NEGATIVE_REGULATION_OF_HEMOPOIESIS
Mus musculus, MSigDB 2026.2.Mm, GO biological process

negative regulation of hemopoiesis

Exact source: GO:1903707

Members (126):
- Adipoq (adiponectin, C1Q and collagen domain containing)
- Anxa1 (annexin A1)
- Apcs (amyloid P component, serum)
- Ascl2 (achaete-scute family bHLH transcription factor 2)
- Bcl6 (B cell leukemia/lymphoma 6)
- Bmp4 (bone morphogenetic protein 4)
- C1qc (complement component 1, q subcomponent, C chain)
- Calca (calcitonin/calcitonin-related polypeptide, alpha)
- Cartpt (CART prepropeptide)
- Cbfb (core binding factor beta)
- Ccl3 (C-C motif chemokine ligand 3)
- Cd44 (CD44 antigen)
- Cd69 (CD69 antigen)
- Cd74 (CD74 antigen (invariant polypeptide of major histocompatibility complex, class II antigen-associated))
- Cdk6 (cyclin dependent kinase 6)
- Cdkn2a (cyclin dependent kinase inhibitor 2A)
- Ceacam1 (CEA cell adhesion molecule 1)
- Cldn18 (claudin 18)
- Clec12a (C-type lectin domain family 12, member a)
- Clec2d (C-type lectin domain family 2, member d)
- Clec2g (C-type lectin domain family 2, member g)
- Clec2i (C-type lectin domain family 2, member i)
- Ctla4 (cytotoxic T-lymphocyte-associated protein 4)
- Ctnnb1 (catenin beta 1)
- Cul4a (cullin 4A)
- Dtx1 (deltex 1, E3 ubiquitin ligase)
- Erbb2 (erb-b2 receptor tyrosine kinase 2)
- Erfe (erythroferrone)
- Fbn1 (fibrillin 1)
- Fbxo7 (F-box protein 7)
- Fbxw7 (F-box and WD-40 domain protein 7)
- Fgl2 (fibrinogen-like protein 2)
- Flt3 (FMS-like tyrosine kinase 3)
- Foxj1 (forkhead box J1)
- Foxp3 (forkhead box P3)
- Fstl3 (follistatin-like 3)
- Gata2 (GATA binding protein 2)
- Gli3 (GLI-Kruppel family member GLI3)
- Gpr137 (G protein-coupled receptor 137)
- Gpr137b (G protein-coupled receptor 137B)
- Gpr55 (G protein-coupled receptor 55)
- Gpr68 (G protein-coupled receptor 68)
- Hlx (H2.0-like homeobox)
- Hmgb1 (high mobility group box 1)
- Hmgb3 (high mobility group box 3)
- Hoxa7 (homeobox A7)
- Hspa9 (heat shock protein family A (Hsp70) member 9)
- Hspb1 (heat shock protein family B (small) member 1)
- Id2 (inhibitor of DNA binding 2)
- Ifnb1 (interferon beta 1, fibroblast)
- Ifng (interferon gamma)
- Ihh (Indian hedgehog)
- Il17d (interleukin 17D)
- Il2 (interleukin 2)
- Il4 (interleukin 4)
- Il4ra (interleukin 4 receptor, alpha)
- Inpp4b (inositol polyphosphate-4-phosphatase, type II)
- Inpp5d (inositol polyphosphate-5-phosphatase D)
- Irf1 (interferon regulatory factor 1)
- Irgm1 (immunity-related GTPase family M member 1)
- Jak3 (Janus kinase 3)
- Lag3 (lymphocyte-activation gene 3)
- Lgals1 (lectin, galactose binding, soluble 1)
- Lilrb4a (leukocyte immunoglobulin-like receptor, subfamily B, member 4A)
- Loxl3 (lysyl oxidase-like 3)
- Lrrc17 (leucine rich repeat containing 17)
- Ltf (lactotransferrin)
- Lyn (Lyn proto-oncogene, Src family tyrosine kinase)
- Mafb (MAF bZIP transcription factor B)
- Mdk (midkine)
- Myc (Myc proto-oncogene, bHLH transcription factor)
- Nf1 (neurofibromin 1)
- Nfkbid (nuclear factor of kappa light polypeptide gene enhancer in B cells inhibitor, delta)
- Nme1 (NME/NM23 nucleoside diphosphate kinase 1)
- Nrarp (Notch-regulated ankyrin repeat protein)
- Pf4 (platelet factor 4)
- Pglyrp1 (peptidoglycan recognition protein 1)
- Pglyrp2 (peptidoglycan recognition protein 2)
- Pglyrp3 (peptidoglycan recognition protein 3)
- Pglyrp4 (peptidoglycan recognition protein 4)
- Pias3 (protein inhibitor of activated STAT 3)
- Pik3r1 (phosphoinositide-3-kinase regulatory subunit 1)
- Pilrb1 (paired immunoglobin-like type 2 receptor beta 1)
- Prdm16 (PR domain containing 16)
- Prdx2 (peroxiredoxin 2)
- Ptpn2 (protein tyrosine phosphatase, non-receptor type 2)
- Qki (quaking, KH domain containing RNA binding)
- Rab44 (RAB44, member RAS oncogene family)
- Rag2 (recombination activating gene 2)
- Rara (retinoic acid receptor, alpha)
- Rc3h1 (RING CCCH (C3H) domains 1)
- Rc3h2 (ring finger and CCCH-type zinc finger domains 2)
- Runx1 (runt related transcription factor 1)
- Runx3 (runt related transcription factor 3)
- Sfrp1 (secreted frizzled-related protein 1)
- Shh (sonic hedgehog signaling molecule)
- Slc4a2 (solute carrier family 4 (anion exchanger), member 2)
- Smad7 (SMAD family member 7)
- Socs1 (suppressor of cytokine signaling 1)
- Socs5 (suppressor of cytokine signaling 5)
- Stac2 (SH3 and cysteine rich domain 2)
- Stat5a (signal transducer and activator of transcription 5A)
- Taok3 (TAO kinase 3)
- Tbx21 (T-box 21)
- Tcta (T cell leukemia translocation altered gene)
- Thoc5 (THO complex 5)
- Tjp2 (tight junction protein 2)
- Tmem131l (transmembrane 131 like)
- Tmem176a (transmembrane protein 176A)
- Tmem176b (transmembrane protein 176B)
- Tmem178 (transmembrane protein 178)
- Tnfaip6 (tumor necrosis factor alpha induced protein 6)
- Tnfrsf11b (tumor necrosis factor receptor superfamily, member 11b (osteoprotegerin))
- Tnfsf18 (tumor necrosis factor (ligand) superfamily, member 18)
- Tnfsf4 (tumor necrosis factor (ligand) superfamily, member 4)
- Tob2 (transducer of ERBB2, 2)
- Trib1 (tribbles pseudokinase 1)
- Tsc22d1 (TSC22 domain family, member 1)
- Ubash3b (ubiquitin associated and SH3 domain containing, B)
- Zbtb46 (zinc finger and BTB domain containing 46)
- Zbtb7b (zinc finger and BTB domain containing 7B)
- Zc3h12a (zinc finger CCCH type containing 12A)
- Zc3h8 (zinc finger CCCH type containing 8)
- Zfp35 (zinc finger protein 35)
- Zfp608 (zinc finger protein 608)
- Zfpm1 (zinc finger protein, multitype 1)
